Organism: Homo sapiens
Source: Harmonizome dataset GeneRIF Biological Term Annotations
Set type: biological term
Association: gene-biological term associations from literature-supported statements describing functions of genes
Measurement: association by literature curation

Genes (8):
- DUX4L1 (double homeobox 4 like 1 (pseudogene))
- PROM1 (prominin 1)
- TLX2 (T cell leukemia homeobox 2)
- MYC (MYC proto-oncogene, bHLH transcription factor)
- SP1 (Sp1 transcription factor)
- TOX (thymocyte selection associated high mobility group box)
- NFKB1 (nuclear factor kappa B subunit 1)
- PHOX2B (paired like homeobox 2B)

Gene set: transcriptionfactor
